DNA transposition
Escherichia coli K-12, Gene Ontology annotations

A type of transposition in which a transposable element (transposon) is moved to another part of a genome, either by a cut-and-paste mechanism or a replicative mechanism.

Identifier: GO:0006313
Synonyms: Class II transposition; transposition, DNA-mediated
Parent terms: is a DNA recombination; is a transposition
Aspect: biological process
Evidence codes: IBA biological aspect of ancestor; IDA direct assay; IEA electronic annotation; IMP mutant phenotype

Genes annotated directly (7):
- insA1 (IS1 family protein InsA): acts upstream of or within, IMP PMID:8083181 | involved in, IEA; IBA
- insA2 (IS1 protein InsA): acts upstream of or within, IMP PMID:8083181 | involved in, IEA; IBA
- insB2 (IS1 protein InsB): acts upstream of or within, IMP PMID:8083181 | involved in, IEA; IBA
- insB4 (IS1 protein InsB): acts upstream of or within, IMP PMID:8083181 | involved in, IEA; IBA
- insE1 (IS3 element protein InsE): acts upstream of or within, IDA PMID:8107082 | involved in, IEA
- insH6 (IS5 transposase and trans-activator): acts upstream of or within, IDA PMID:1311089 | involved in, IEA; IBA
- insI1 (IS30 transposase): acts upstream of or within, IDA PMID:2154486 | involved in, IEA; IBA

Genes annotated directly: involved in, IEA (20):
insC3, insE3, insL2, insC6, xerD, ydcC, insE2, insG, insC2, yhhI, insC4, xerC, insE5, insC1, insE4, insL1, ybfD, rayT, insL3, insC5

Genes annotated directly: involved in, IEA; IBA (22):
- insH2 (IS5 transposase and trans-activator)
- insA6 (IS1 protein InsA)
- insA5 (IS1 protein InsA)
- insI2
- insA7 (IS1 repressor protein InsA)
- insA4 (IS1 protein InsA)
- insB1 (IS1 family protein InsB)
- insH7 (IS5 transposase and trans-activator)
- insB5 (IS1 protein InsB)
- insA3 (IS1 protein InsA)
- insH4 (IS5 transposase and trans-activator)
- insH8 (IS5 transposase and trans-activator)
- insH21 (IS5 transposase and trans-activator)
- insH11 (IS5 transposase and trans-activator)
- insH10 (IS5 transposase and trans-activator)
- insH5 (IS5 transposase and trans-activator)
- insH1 (IS5 transposase and trans-activator)
- insB6 (IS1 protein InsB)
- insB3 (IS1 protein InsB)
- insH9 (IS5 transposase and trans-activator)
- insH3 (IS5 transposase and trans-activator)
- insI3 (IS30 transposase)
